Organism: Caenorhabditis elegans
Source: WormEnrichr library GO Cellular Component AutoRIF
Set type: genes linked to the term through PubMed papers that mention both

Genes (160):
itsn-1, cup-5, pbo-1, dyn-1, daf-3, inx-10, dnpp-1, T16G12.1, scav-3, alx-1, lgg-1, cam-1, unc-41, unc-101, madd-3, mig-14, sam-4, lst-4, eat-17, ego-2, hgrs-1, madd-4, hsp-4, ced-7, elks-1,
par-5, cdc-42, rme-1, tbc-8, rab-6.2, tbc-10, F35A5.8, ekl-1, rab-6.1, ain-1, cdf-2, hpo-30, rho-1, ehs-1, exoc-8, tag-180, unc-2, unc-16, kri-1, rab-10, snx-3, xbp-1, ptp-3, spp-10, unc-6,
zmp-1, sid-5, inx-8, lgg-2, sec-8, did-2, unc-57, rei-1, pbo-4, flcn-1, plr-1, ric-19, glo-2, spin-1, icd-1, fath-1, klp-6, daf-4, ogt-1, gck-1, unc-36, par-6, sid-2, vps-33.2, vps-35,
drh-3, cwn-2, snt-1, nhr-49, cnb-1, snap-29, lov-1, nhx-2, lin-3, nhr-80, aex-6, glo-3, ehbp-1, pkc-3, snb-1, agef-1, cwn-1, unc-43, cav-2, cccp-1, alfa-1, prx-5, dma-1, snpn-1, sand-1,
unc-26, vps-33.1, rme-8, syx-4, sma-6, ced-10, sdpn-1, tat-1, egl-19, wht-6, mrp-4, snx-1, usp-50, C27B7.7, unc-40, mfsd-6, toca-2, ttm-1, pept-1, lin-18, sid-3, ced-5, eva-1, lmp-1, rab-3,
ral-1, rme-4, skat-1, exc-4, vps-39, rnf-1, daf-2, cav-1, cdk-1, glr-1, ego-1, rab-7, ced-1, wve-1, mrck-1, sid-1, rab-5, ced-2, daf-16, rbf-1, syd-2, rab-35, tbc-2, sep-1, ipla-2,
pgp-2, tgn-38, rabx-5, toca-1, arf-1, ttr-52, egl-4, arf-6, chat-1, let-23

Set: cytoplasmic vesicle membrane (GO:0030659)
